# cellular response to ecdysone (GO:0071390)

Organism: Drosophila melanogaster
Source: FlyEnrichr library GO Biological Process GeneRIF
Set type: genes linked to the term through PubMed papers that mention both

Genes (11):
192347 ban DopEcR foxo Hr3 Hr4 N Su(H) usp wts yki
